# magnesium ion export from mitochondrion

Organism: Aspergillus nidulans FGSC A4
Source: Gene Ontology annotations
Aspect: biological process
Evidence codes: IBA biological aspect of ancestor; IEA electronic annotation

The directed movement of magnesium ions out of mitochondrial matrix into the cytosol by means of some agent such as a transporter or pore.

Genes annotated directly (1):
- ANIA_06690 (putative mitochondrial carrier protein): involved in, IBA; IEA

Identifier: GO:1990616
Synonyms: magnesium ion efflux from mitochondrion
Parent terms: is a mitochondrial magnesium ion transmembrane transport
